nuclear-transcribed mRNA catabolic process (GO:0000956)
Danio rerio, FishEnrichr library GO Biological Process 2018

Set type: genes annotated to a Gene Ontology biological process

Genes (34):
cnot1, dcp1a, dcp1b, dcp2, dcps, dhx34, exosc4, exosc5, exosc6, exosc7, exosc8, exosc9, lsm1, mrto4, nbas, pan2, pan3, parn, patl1, pelo, pnrc2, polr2d, polr2g, pym1, rbm8a,
samd4a, si:ch211-103b1, smg5, smg6, smg7, tent4a, upf1, upf3a, upf3b
